# terminal button organization

Organism: Homo sapiens
Source: Gene Ontology annotations
Aspect: biological process
Evidence codes: IEA electronic annotation; ISS sequence or structural similarity

A process that is carried out at the cellular level which results in the assembly, arrangement of constituent parts, or disassembly of a terminal button. A terminal button is the terminal inflated portion of the axon, containing the specialized apparatus necessary to release neurotransmitters.

Genes annotated directly (3):
- CHD4 (chromodomain helicase DNA binding protein 4): involved in, IEA
- NLGN1 (neuroligin 1): involved in, ISS
- NLGN2 (neuroligin 2): involved in, ISS; IEA

Identifier: GO:0072553
Synonyms: bouton organization; presynaptic bouton organization; synaptic bouton organization; terminal bouton organization; terminal button organisation
Parent terms: is a presynapse organization
